Transcription factor: ZNF641 (zinc finger protein 641)
Species: Homo sapiens
Database: ChEA3, GTEx co-expression library
Content: the 300 genes whose expression follows the factor's most closely across GTEx samples

Co-expressed genes (300):
STAT5B EXOC6 HELQ PCNX1 ZNF592 ZNF319 FBXL5 SLC9A8 C2orf68 SLC8B1 ARHGEF40 ABCD1 VIM-AS1 NQO2 ZNF438 DNMT3A QPCT GMPR2 DDX59 TSEN34 ZNF429 UBR5-DT ZC3H10 NADK HSPBAP1
TLR5 SLC22A4 SIRPB2 PCED1B P2RY13 FCGR2A SSH2 CARD8-AS1 ZNF763 SWSAP1 NFE4 SDF2 RASGRP4 HCG27 IGSF6 TLR1 MSRB1 NFAM1 TLR8 TNFRSF10C NLRP12 RNASEL UBR2 AP5B1 KIN
MED11 TADA2B DYSF HEXIM2 AMHR2 GRAMD1A C16orf54 ZNF396 CYREN IL6R ARSG NLRC4 TTN-AS1 RARA-AS1 GAPT SIGLEC9 FRAT1 C3orf62 MPPE1 TPK1 FBXO38 ABTB1 MED12 TREML2 KCNE3
TMLHE TIPE2 ETFBKMT RWDD4 CXCR2 LINC01270 LILRA2 AQP9 MNDA XKR8 PNKP HCK KLHL8 FPR1 ARL11 LINC01271 CCNDBP1 CSF3R RGS18 TIRAP UBXN2B PEAK3 NCF2 S1PR4 FCGR1BP
CLEC4A NCF4 B9D2 PLXNC1 NKAP ZKSCAN7 PTAFR PTOV1-AS1 MKNK1 EVI2B TLR9 ASB16-AS1 APOBEC3A NAIP CLEC4E LINC02285 CHST15 MYO1F MBOAT7 NCF4-AS1 ARHGDIB PPIA AVIL MED25 LRRC25
FPR2 ALPL RESF1 CXCR1 FLOT2 SELL CKLF GHDC CEACAM4 KCNH7 ZMAT5 FUT7 ADGRE2 CYTH4 ARAF CYB5R4 MKNK1-AS1 LILRA1 ST20 SLC12A9 SELPLG BIN2 IL18RAP GPR141 DOK3
PPP1R3D DNASE1L1 CSF2RA RGS19 PIK3CG CDK5RAP2 GCA AGTRAP YIPF1 HRH2 HAUS4 NUBP1 TMEM140 PPM1M NHSL2 METTL25 LILRB3 LILRA6 ZNF467 JAML BAIAP2 SLC6A6 WDR45 ICAM3 PIRAT1
PIGBOS1 TMEM260 ZNF75D NFE2 RNF31 IFITM2 LUCAT1 DPEP2 SLA C19orf38 GLT1D1 TBXAS1 AOAH-IT1 CIDEB VSIR CSF2RB ZNF230 PPCDC SHLD1 TAS2R40 TYROBP ARHGAP25 UBE2D1 GNS FLOT1
USB1 FGR SIRPB1 FFAR2 CCR2 S100Z KIAA0825 PELATON MOB3C PHF20L1 ALOX5 SPI1 ALOX5AP ST3GAL2 ERCC6L2-AS1 PBX2 FGD3 TRIM27 ZNF354A NRDE2 GYG1 MAP3K3 TLR6 TNFSF13B LINC02288
MEFV LRMDA THTPA L3MBTL3 SGF29 THOC5 CYP17A1-AS1 LINC02289 H3-3A PGS1 MAP3K5 CD33 RIPOR2 RARA VENTX SIGLEC5 CPPED1 CD300LF SH3BP5 NAA60 CARD6 B4GALT5 KCNE1 BIN3 SDCBP2-AS1
KCTD21 MAK C5AR2 FCER1G BST1 QTGAL FRAT2 GMFG SIGLEC7 ZNF691 TAF8 TCIRG1 PSTPIP1 IRF2 CTBS SLC40A1 SHKBP1 NME8 FCGR3B MAP2K6 ZNF701 CFP CYP1B1-AS1 FAM157A DHRS7
ADGRE3 HRAS USP15 CCDC174 SIGLEC14 LENG1 REM2 PROK2 DBI TRIM21 ITGAM TMEM60 LINC00243 GABRR2 GIMAP2 SDHAF2 C1orf162 TTI1 PARP11 HCLS1 TMEM120A NMI TMCO6 PIK3CD-AS1 IL17RA
